# KYSE410 OESOPHAGUS TenPx38

Organism: Homo sapiens
Source: Enrichr library CCLE Proteomics 2020
Set type: proteins with high abundance in a cell line or tissue by mass spectrometry
Resource: https://portals.broadinstitute.org/ccle

Genes (419):
ABLIM3, ACAA1, ACOT8, ACTR3B, ADAM22, ADAM9, ADGRA3, ADGRG1, ADGRL3, AFAP1L2, AGO2, AGPAT2, AGRN, AHR, AJUBA, AKR1C1, AKR1C3, ALDH1A3, AMIGO2, AMOTL2, ANGEL2, ANKRD20A1, ANKRD26, ANKRD27, ANKRD28,
ANLN, ANO2, ANXA10, APLP2, AR, ARAP3, ARHGEF17, ARPP21, ASCC2, ASCC3, ATG7, AURKB, B3GNT3, B4GALT1, BAIAP2, BAIAP2L1, BCAM, BHLHE22, BIRC2, BMPR2, BTBD8, C1GALT1, C1orf53, C5orf15, C6orf132,
CAMK2G, CAPRIN1, CARD11, CAV1, CCDC9B, CCHCR1, CCSER1, CCT2, CDC42EP1, CDC42SE2, CELF4, CELSR1, CEP15, CEP170B, CEP192, CGAS, CGB2, CHMP3, CHP1, CLIP1, CLPTM1, CLSTN3, CLTCL1, CMTM6, CNOT10,
CNOT12, CNOT7, COL12A1, COL7A1, COPS7A, CPNE5, CPNE8, CRLF1, CRYBG1, CRYBG2, CSNK2B, CT45A5, CTTN, CWF19L2, DCBLD1, DCHS2, DCUN1D5, DDR1, DDX3X, DGCR2, DHRS13, DHX57, DICER1, DLG5, DMAC2,
DNAJA4, DPAGT1, DSCC1, E2F8, EIF2AK1, EIF2B2, ELF3, ELOVL2, EMB, EMC4, EMSY, ENTPD8, EPPK1, EPS8, EPS8L2, ERAL1, ERBB2, ESRP1, ESRP2, EVPL, EXPH5, F2RL1, FADD, FAM199X, FAM222B,
FANCE, FBLN1, FBXL18, FER1L4, FLOT1, FLOT2, FLYWCH1, FMN1, FOXA1, FOXC1, FOXK1, FOXM1, FRRS1, FZD6, GALNT3, GNG10, GOLGA4, GOPC, GPAA1, GPAT3, GPC1, GRB7, GSTA2, GTF2I, HACL1,
HDAC3, HGFAC, HHIP, HOXC13, HRAS, HSF1, HSPA1A, HSPA6, HSPH1, HTATIP2, ID1, IFT52, IL18, INPP4B, IRF6, ITGA2B, ITGA6, ITGB4, ITGB6, ITGBL1, ITM2C, JADE2, JCAD, JMJD7, JUNB,
KANSL1L, KCTD10, KCTD13, KDM2A, KDM5A, KDR, KIAA0930, KIAA1217, KPNA4, KPTN, L1RE1, L1TD1, LARP6, LRIG3, LRP11, LRP5, LTBR, LUM, LY6K, MAGEA12, MANBAL, MARCHF7, MARCKS, MAST4, MB,
MCTP1, ME1, MEAK7, MED15, MEIS2, MEOX2, MET, METTL21A, MIB1, MICALL1, MIDEAS, MIEN1, MISP, MOB4, MOCOS, MORC2, MPPED2, MPZ, MRPL45, MRTFA, MSANTD2, MTO1, MYH1, MYH7, MYH8,
MYO18A, NAT9, NATD1, NCOA3, NECTIN1, NECTIN2, NEDD1, NEK7, NELL2, NETO2, NHSL3, NICOL1, NRG1, NTS, ORMDL2, ORMDL3, OSCP1, P4HTM, PACS1, PASK, PBX1, PCDHB13, PCDHB2, PCDHB5, PCDHGB1,
PCDHGB2, PCMTD1, PCSK1, PDZD11, PEX13, PGAP3, PHF12, PHF3, PHLDA1, PHLDA2, PHLDB1, PIK3C2A, PITPNM1, PKMYT1, PKP3, PLAAT3, PLEC, PLEKHA7, PLIN4, PLPP1, PLXNA1, PMS2, PNMA5, POLD4, PPFIA1,
PPFIA2, PPIC, PPL, PPP1CA, PPP1R12B, PPP1R13L, PPP1R3A, PPP2R3C, PROSER3, PSCA, PTK2, PTPRCAP, PTPRF, PTPRK, PTPRS, PUS7, PWWP2B, QSER1, R3HDM2, RAB34, RAP2B, RASSF7, RB1CC1, RCE1, RGPD5,
RHOD, RNF149, RSBN1L, RTRAF, RXRA, S100A10, S100A11, SACK1B, SACK1D, SAGE1, SCEL, SCLT1, SDC1, SDF2, SEMA3C, SEPTIN10, SERPINH1, SETD5, SH2D4A, SH3RF2, SHANK2, SIX4, SLC19A1, SLC1A3, SLC25A32,
SLC3A2, SLC4A10, SLC7A11, SLC7A5, SLC7A6, SLITRK5, SLITRK6, SMIM1, SOX13, SPAG1, SPAG5, SPANXC, SPATS2L, SPECC1, SPG21, SPINT2, SPOCK1, SPTBN2, SRC, SRPK2, SSH3, ST14, ST3GAL1, STAP2, STARD3,
STEAP3, SUPT6H, SYNCRIP, SYPL1, TACSTD2, TAF2, TBX18, TCHH, TFAP2C, TFCP2, THBD, THBS1, TMBIM6, TMEM127, TMEM132A, TMEM222, TMEM248, TMPRSS4, TNFRSF1A, TNFRSF21, TNIK, TNKS2, TNRC18, TNS3, TOB2,
TOGARAM1, TONSL, TOX2, TP63, TPBG, TRAF3IP2, TRAF4, TRAPPC9, TRIM11, TRIM29, TRIM44, TRIM67, TRIOBP, TRPC4AP, TSKU, TSPYL1, TTC14, TTI2, TUFT1, TUSC3, TYRO3, TYRP1, UACA, UNC119, UTP14C,
VANGL1, VAPB, VPREB3, WFDC2, WNK2, XTBD1, YAF2, YAP1, YBX3, YWHAG, ZBTB12, ZBTB7A, ZFYVE16, ZMYM1, ZNF273, ZNF277, ZNF3, ZNF552, ZSCAN21
